Organism: Danio rerio
Source: FishEnrichr library GO Cellular Component 2018
Set type: genes annotated to a Gene Ontology cellular component

Genes (100):
- alkbh1 (alkB homolog 1, histone H2A dioxygenase)
- anp32e (acidic nuclear phosphoprotein 32 family member E)
- asxl1 (ASXL transcriptional regulator 1)
- asxl2 (ASXL transcriptional regulator 2)
- brms1 (BRMS1 transcriptional repressor and anoikis regulator)
- brms1la (BRMS1 like transcriptional repressor a)
- brms1lb (BRMS1 like transcriptional repressor b)
- brpf1 (bromodomain and PHD finger containing, 1)
- cdk12 (cyclin dependent kinase 12)
- cdk13 (cyclin dependent kinase 13)
- cdk9 (cyclin dependent kinase 9)
- clocka (clock circadian regulator a)
- cops9 (COP9 signalosome subunit 9)
- cpsf6 (cleavage and polyadenylation specific factor 6)
- dffa (DNA fragmentation factor subunit alpha)
- dffb (DNA fragmentation factor subunit beta)
- dpf1 (double PHD fingers 1)
- dpf2 (double PHD fingers 2)
- dpf2l (D4, zinc and double PHD fingers family 2, like)
- dpf3 (double PHD fingers 3)
- eme1 (essential meiotic structure-specific endonuclease 1)
- eme2 (essential meiotic structure-specific endonuclease subunit 2)
- fbxl6 (F-box and leucine-rich repeat protein 6)
- h2ax (H2A.X variant histone)
- h2ax1 (H2A.X variant histone family member 1)
- h2az2a (H2A.Z variant histone 2a)
- h2az2b (H2A.Z variant histone 2b)
- hat1 (histone acetyltransferase 1)
- hira (histone cell cycle regulator a)
- hist1h2a1 (histone cluster 1 H2A family member1)
- hist1h2a10 (histone cluster 1 H2A family member 10)
- hist1h2a5 (histone cluster 1 H2A family member 5)
- hist2h2l (histone 2, H2, like)
- ino80 (INO80 complex ATPase subunit)
- ino80c (INO80 complex subunit C)
- jun (Jun proto-oncogene, AP-1 transcription factor subunit)
- junba (JunB proto-oncogene, AP-1 transcription factor subunit a)
- junbb (JunB proto-oncogene, AP-1 transcription factor subunit b)
- jund (JunD proto-oncogene, AP-1 transcription factor subunit)
- june (JunE proto-oncogene, AP-1 transcription factor subunit)
- kat5a (lysine acetyltransferase 5a)
- kat5b (lysine acetyltransferase 5b)
- kat6a (lysine acetyltransferase 6A)
- kat6b (lysine acetyltransferase 6B)
- kat7a (lysine acetyltransferase 7a)
- kat7b (lysine acetyltransferase 7b)
- kat8 (lysine acetyltransferase 8)
- kdm1a (lysine demethylase 1a)
- kdm6a (lysine demethylase 6A)
- kdm6al (lysine (K)-specific demethylase 6A, like)
- kdm6ba (lysine demethylase 6Ba)
- kdm6bb (lysine demethylase 6B b)
- klhdc3 (kelch domain containing 3)
- macroh2a1 (macroH2A.1 histone)
- macroh2a2 (macroH2A.2 histone)
- mcmbp (minichromosome maintenance complex binding protein)
- mef2aa (myocyte enhancer factor 2aa)
- mef2ab (myocyte enhancer factor 2ab)
- mef2b (myocyte enhancer factor 2b)
- mef2ca (myocyte enhancer factor 2ca)
- mef2cb (myocyte enhancer factor 2cb)
- mef2d (myocyte enhancer factor 2d)
- nfrkb (nuclear factor related to kappaB binding protein)
- nipbla (NIPBL cohesin loading factor a)
- nipblb (NIPBL cohesin loading factor b)
- phf10 (PHD finger protein 10)
- phf12a (PHD finger protein 12a)
- phf12b (PHD finger protein 12b)
- polr3g (polymerase (RNA) III (DNA directed) polypeptide G)
- polr3gla (RNA polymerase III subunit GL a)
- polr3glb (RNA polymerase III subunit GL b)
- rad17 (RAD17 checkpoint clamp loader component)
- rad50 (RAD50 homolog, double strand break repair protein)
- rbmx (RNA binding motif protein X-linked)
- rsf1a (remodeling and spacing factor 1a)
- rsf1b
- ruvbl1 (RuvB-like AAA ATPase 1)
- ruvbl2 (RuvB-like AAA ATPase 2)
- sap130a (Sin3A associated protein 130 a)
- sap130b (Sin3A associated protein 130b)
- setd3 (SET domain containing 3, actin histidine methyltransferase)
- sfr1 (SWI5-dependent homologous recombination repair protein 1)
- si:ch1073-153i20
- si:ch211-113a14
- sirt2 (sirtuin 2 (silent mating type information regulation 2, homolog) 2 (S. cerevisiae))
- srcap (Snf2-related CREBBP activator protein)
- suds3 (SDS3 homolog, SIN3A corepressor complex component)
- swi5 (SWI5 homologous recombination repair protein)
- tbx16 (T-box transcription factor 16)
- tbxta (T-box transcription factor Ta)
- tfpt (TCF3 (E2A) fusion partner)
- timeless (timeless circadian clock)
- tipin (timeless interacting protein)
- ube2a (ubiquitin-conjugating enzyme E2A (RAD6 homolog))
- ube2al (ubiquitin conjugating enzyme E2 A, like)
- ube2b (ubiquitin-conjugating enzyme E2B (RAD6 homolog))
- uhrf1 (ubiquitin-like with PHD and ring finger domains 1)
- yy1a (YY1 transcription factor a)
- yy1b (YY1 transcription factor b)
- znhit1 (zinc finger, HIT-type containing 1)

Gene set: nuclear chromatin (GO:0000790)
